negative regulation of centrosome duplication
Caenorhabditis elegans, Gene Ontology annotations

Any process that decreases the frequency, rate or extent of centrosome duplication. Centrosome duplication is the replication of a centrosome, a structure comprised of a pair of centrioles and peri-centriolar material from which a microtubule spindle apparatus is organized.

Identifier: GO:0010826
Parent terms: is a regulation of centrosome duplication; is a negative regulation of centrosome cycle
Regulates: negatively regulates centrosome duplication
Child terms with annotated genes: negative regulation of centriole replication (1)
Aspect: biological process
Evidence codes: IMP mutant phenotype

Genes annotated directly (6):
- atx-2 (Ataxin-2 homolog;Sm domain-containing protein): involved in, IMP PMID:27689799
- cul-1 (Cullin-1): involved in, IMP (has input zyg-1) PMID:22623721
- lin-23 (F-box domain-containing protein;F-box/WD repeat-containing protein lin-23): involved in, IMP (has input zyg-1) PMID:22623721
- sel-10 (F-box/WD repeat-containing protein sel-10): involved in, IMP (has input zyg-1) PMID:22623721
- skr-1 (Skp1-related protein): involved in, IMP (has input zyg-1) PMID:22623721
- skr-2 (Skp1-related protein): involved in, IMP (has input zyg-1) PMID:22623721

Further genes annotated to more specific terms (1):
sds-22
